# interstitial cystitis

Organism: Homo sapiens
Source: Rat Genome Database disease ontology annotations
Evidence codes: EXP inferred from experiment; IAGP association of genotype and phenotype; IDA direct assay; IEP expression pattern; ISO sequence orthology

A condition with recurring discomfort or pain in the URINARY BLADDER and the surrounding pelvic region without an identifiable disease. Severity of pain in interstitial cystitis varies greatly and often is accompanied by increased urination frequency and urgency.

Genes annotated directly (25):
- CXCL1 (C-X-C motif chemokine ligand 1): ISO PMID:38842512
- ERBB4 (erb-b2 receptor tyrosine kinase 4): disease progression, ISO PMID:30989724
- ADRB2 (adrenoceptor beta 2): susceptibility, IAGP PMID:12442007
- MTOR (mechanistic target of rapamycin kinase): IEP PMID:22738385
- VEGFA (vascular endothelial growth factor A): ISO PMID:38842512
- CXCL10 (C-X-C motif chemokine ligand 10): EXP from CTD PMID:18957084; ISO PMID:38842512
- HIF1A (hypoxia inducible factor 1 subunit alpha): ISO PMID:38842512
- CRP (C-reactive protein): IEP PMID:21284020
- TNF (tumor necrosis factor): treatment, ISO PMID:16622179
- ESR2 (estrogen receptor 2): ISO PMID:17522255
- CXCL11 (C-X-C motif chemokine ligand 11): EXP from CTD PMID:18957084; ISO PMID:38842512
- MAPK14 (mitogen-activated protein kinase 14): treatment, ISO PMID:30989724
- AIF1 (allograft inflammatory factor 1): treatment, ISO PMID:30989724
- ERBB2 (erb-b2 receptor tyrosine kinase 2): disease progression, ISO PMID:30989724
- CCND1 (cyclin D1): ISO PMID:38842512
- CSF1 (colony stimulating factor 1): treatment, IDA PMID:22441309
- MKI67 (marker of proliferation Ki-67): IEP PMID:21166752
- CXCL9 (C-X-C motif chemokine ligand 9): EXP from CTD PMID:18957084
- CSF2 (colony stimulating factor 2): ISO PMID:18848347
- NGF (nerve growth factor): IEP PMID:23028581; ISO PMID:38842512 | treatment, IDA PMID:20227820; ISO PMID:18162370
- CDK2 (cyclin dependent kinase 2): ISO PMID:38842512
- VCAM1 (vascular cell adhesion molecule 1): IEP PMID:22441309
- NRG1 (neuregulin 1): disease progression, ISO PMID:30989724
- CDK6 (cyclin dependent kinase 6): ISO PMID:38842512
- NOS2 (nitric oxide synthase 2): ISO PMID:21179332

Identifier: DOID:13949
Synonyms: interstitial cystitides; painful bladder syndrome; ulcerative cystitis
Parent terms: is a cystitis
